PHKG1 (Homo sapiens): relations recorded in curated interaction databases

PHKG1 interacts with CALM1 (HPRD) [PMID 2507540]; CALM2 (HPRD) [PMID 2507540]; CALM3 (HPRD) [PMID 2507540]; CTRC (HPRD) [PMID 2365696]; MAPT (HPRD) [PMID 10737616]; PHKA2 (BioGRID) [PMID 33961781]; PHKG2 (IntAct/BioGRID/HPRD) [PMID 9362479, 28514442, 33961781]; RPS6KA1 (BioGRID) [PMID 33961781]; UBE3A (BioGRID) [PMID 16051665].
PHKG1 is in a complex with CALM1 (CORUM) [PMID 22964223]; CALM2 (CORUM) [PMID 22964223]; CALM3 (CORUM) [PMID 22964223]; PHKA1 (CORUM) [PMID 22964223]; PHKB (CORUM) [PMID 22964223].